Organism: Sus scrofa
Source: Gene Ontology annotations
Aspect: biological process
Evidence codes: IBA biological aspect of ancestor; IEA electronic annotation

Genes annotated directly (1):
- MYBPC3 (myosin binding protein C3): involved in, IBA; IEA

Genes annotated directly: involved in, IEA (11):
MYL3 TNNI3 PKP2 TNNC1 PROX1 BMP10 HAND1 TNNT2 TGFB1 ISL1 SMAD7

Further genes annotated to more specific terms (13):
- ZFPM2 (zinc finger protein, FOG family member 2)
- DSP (desmoplakin)
- NOTCH1 (notch receptor 1)
- SMAD4 (SMAD family member 4)
- LRP2 (LDL receptor related protein 2)
- POU4F1 (POU class 4 homeobox 1)
- EDNRA (endothelin receptor type A)
- ENG (endoglin)
- NKX2-5 (NK2 homeobox 5)
- TGFBR1 (transforming growth factor beta receptor 1)
- DLL4 (delta like canonical Notch ligand 4)
- MED1 (mediator complex subunit 1)
- FOXH1 (forkhead box H1)

GO term: ventricular cardiac muscle tissue morphogenesis
The process in which the anatomical structures of cardiac ventricle muscle is generated and organized.
Identifier: GO:0055010
Synonyms: cardiac ventricle muscle morphogenesis; ventricular heart muscle morphogenesis
Parent terms: is a cardiac muscle tissue morphogenesis; part of cardiac ventricle morphogenesis; part of ventricular cardiac muscle tissue development
Child terms with annotated genes: left ventricular cardiac muscle tissue morphogenesis (2); right ventricular cardiac muscle tissue morphogenesis (2); ventricular trabecula myocardium morphogenesis (6); ventricular compact myocardium morphogenesis (4)
